Organism: Homo sapiens
Source: Harmonizome dataset GO Biological Process Annotations 2023
Set type: biological process
Association: gene-biological process associations from curated gene annotations
Measurement: association by literature curation

Genes (10):
ANXA2, SCRIB, ECE1, RAMP3, RAB29, SNCA, OCRL, POPDC1, VAMP3, NSF

Gene list: positive regulation of receptor recycling
Any process that activates or increases the frequency, rate or extent of receptor recycling. (Gene Ontology, GO_0001921)
Link: http://amigo.geneontology.org/amigo/term/GO_0001921
